# metallopeptidase activity

Organism: Danio rerio
Source: Gene Ontology annotations
Aspect: molecular function
Evidence codes: IBA biological aspect of ancestor; IDA direct assay; IEA electronic annotation; IMP mutant phenotype

Catalysis of the hydrolysis of peptide bonds by a mechanism in which water acts as a nucleophile, one or two metal ions hold the water molecule in place, and charged amino acid side chains are ligands for the metal ions.

Genes annotated directly (5):
- tll1 (tolloid-like 1): enables, IDA PMID:9395394; IEA
- ace (angiotensin I converting enzyme (peptidyl-dipeptidase A) 1): enables, IEA; IBA
- mmp25b (matrix metallopeptidase 25b): enables, IMP PMID:21292002; IEA
- he1.2 (hatching enzyme 1, tandem dupliate 2): enables, IDA PMID:19021768; IEA
- mmp11a (matrix metallopeptidase 11a): enables, IDA PMID:31816958; IEA

Genes annotated directly: enables, IEA (84):
- ace2 (angiotensin converting enzyme 2)
- adam10a (ADAM metallopeptidase domain 10a)
- adam10b (ADAM metallopeptidase domain 10b)
- adam11 (ADAM metallopeptidase domain 11)
- adam12a (ADAM metallopeptidase domain 12a)
- adam12b (ADAM metallopeptidase domain 12b)
- adam15 (ADAM metallopeptidase domain 15)
- adam17a (ADAM metallopeptidase domain 17a)
- adam17b (ADAM metallopeptidase domain 17b)
- adam19a (ADAM metallopeptidase domain 19a)
- adam19b (ADAM metallopeptidase domain 19b)
- adam22 (ADAM metallopeptidase domain 22)
- adam23a (ADAM metallopeptidase domain 23a)
- adam23b (ADAM metallopeptidase domain 23b)
- adam8b (ADAM metallopeptidase domain 8b)
- adamts1 (ADAM metallopeptidase with thrombospondin type 1 motif, 1)
- adamts10 (ADAM metallopeptidase with thrombospondin type 1 motif, 10)
- adamts12 (ADAM metallopeptidase with thrombospondin type 1 motif, 12)
- adamts13 (ADAM metallopeptidase with thrombospondin type 1 motif, 13)
- adamts14 (ADAM metallopeptidase with thrombospondin type 1 motif, 14)
- adamts15a (ADAM metallopeptidase with thrombospondin type 1 motif, 15a)
- adamts15b (ADAM metallopeptidase with thrombospondin type 1 motif, 15b)
- adamts16 (ADAM metallopeptidase with thrombospondin type 1 motif, 16)
- adamts17 (ADAM metallopeptidase with thrombospondin type 1 motif, 17)
- adamts18 (ADAM metallopeptidase with thrombospondin type 1 motif, 18)
- adamts2a (ADAM metallopeptidase with thrombospondin type 1 motif, 2a)
- adamts2b (ADAM metallopeptidase with thrombospondin type 1 motif, 2b)
- adamts3 (ADAM metallopeptidase with thrombospondin type 1 motif, 3)
- adamts6 (ADAM metallopeptidase with thrombospondin type 1 motif, 6)
- adamts7 (ADAM metallopeptidase with thrombospondin type 1 motif 7)
- adamts8a (ADAM metallopeptidase with thrombospondin type 1 motif, 8a)
- adamts9 (ADAM metallopeptidase with thrombospondin type 1 motif, 9)
- anpepa (alanyl (membrane) aminopeptidase a)
- anpepla (alanyl aminopeptidase, membrane like a)
- anpeplb (alanyl aminopeptidase, membrane like b)
- aopep (aminopeptidase O (putative))
- bmp1b (bone morphogenetic protein 1b)
- c6ast3 (six-cysteine containing astacin protease 3)
- ece1 (endothelin converting enzyme 1)
- ece2b (endothelin converting enzyme 2b)
- ecel1 (endothelin converting enzyme like 1)
- enpep (glutamyl aminopeptidase)
- erap1a (endoplasmic reticulum aminopeptidase 1a)
- erap1b (endoplasmic reticulum aminopeptidase 1b)
- hce2l1 (high choriolytic enzyme 2-like 1)
- hce2l2 (high choriolytic enzyme 2-like 2)
- he1.1 (hatching enzyme 1, tandem duplicate 1)
- kel (Kell metallo-endopeptidase (Kell blood group))
- lnpep (leucyl and cystinyl aminopeptidase)
- mep1ba (meprin A subunit beta a)
- mep1bb (meprin A subunit beta b)
- mipepa (mitochondrial intermediate peptidase a)
- mipepb (mitochondrial intermediate peptidase b)
- mmel1 (membrane metalloendopeptidase like 1)
- mmp11b (matrix metallopeptidase 11b)
- mmp13a.1 (matrix metallopeptidase 13a, tandem duplicate 1)
- mmp13a.2 (matrix metallopeptidase 13a, tandem duplicate 2)
- mmp13b (matrix metallopeptidase 13b)
- mmp15a (matrix metallopeptidase 15a)
- mmp15b (matrix metallopeptidase 15b)
- mmp16a (matrix metallopeptidase 16a (membrane-inserted))
- mmp16b (matrix metallopeptidase 16b (membrane-inserted))
- mmp17a (matrix metallopeptidase 17a)
- mmp17b (matrix metallopeptidase 17b)
- mmp19 (matrix metallopeptidase 19)
- mmp20a (matrix metallopeptidase 20a (enamelysin))
- mmp20b (matrix metallopeptidase 20b (enamelysin))
- mmp21 (matrix metallopeptidase 21)
- mmp23ba (matrix metallopeptidase 23ba)
- mmp24 (matrix metallopeptidase 24)
- mmp25a (matrix metallopeptidase 25a)
- mmp28 (matrix metallopeptidase 28)
- nln (neurolysin (metallopeptidase M3 family))
- npepps (aminopeptidase puromycin sensitive)
- npsn (nephrosin)
- pappa2 (pappalysin 2)
- pappaa (pregnancy-associated plasma protein A, pappalysin 1a)
- pappab (pregnancy-associated plasma protein A, pappalysin 1b)
- phex (phosphate regulating endopeptidase homolog, X-linked)
- rnpepl1 (arginyl aminopeptidase like 1)
- si:ch1073-396h14.1 (si:ch1073-396h14.1)
- thop1 (thimet oligopeptidase 1)
- trhde.1 (thyrotropin releasing hormone degrading enzyme, tandem duplicate 1)
- trhde.2 (thyrotropin releasing hormone degrading enzyme, tandem duplicate 2)

Further genes annotated to more specific terms (57):
- ide (insulin degrading enzyme)
- agbl1 (AGBL carboxypeptidase 1)
- cpxm2 (carboxypeptidase X, M14 family member 2)
- afg3l1 (AFG3-like AAA ATPase 1)
- agtpbp1 (ATP/GTP binding carboxypeptidase 1)
- eif3ha (eukaryotic translation initiation factor 3, subunit H, a)
- stambpb (STAM binding protein b)
- nrd1b (nardilysin b (N-arginine dibasic convertase))
- yme1l1b (YME1-like 1b)
- cirop (ciliated left-right organizer metallopeptidase)
- dpep2 (dipeptidase 2)
- pitrm1 (pitrilysin metallopeptidase 1)
- agbl2 (AGBL carboxypeptidase 2)
- eif3f (eukaryotic translation initiation factor 3, subunit F)
- oma1 (OMA1 zinc metallopeptidase)
- cpdb (carboxypeptidase D, b)
- stambpa (STAM binding protein a)
- eif3hb (eukaryotic translation initiation factor 3, subunit H, b)
- cpa2 (carboxypeptidase A2 (pancreatic))
- mpnd (MPN domain containing)
- cpb1 (carboxypeptidase B1 (tissue))
- atp23 (ATP23 metallopeptidase and ATP synthase assembly factor homolog)
- vash1 (vasohibin 1)
- ermp1 (endoplasmic reticulum metallopeptidase 1)
- spg7 (SPG7 matrix AAA peptidase subunit, paraplegin)
- sprtn (SprT-like N-terminal domain)
- trabd2b (TraB domain containing 2B)
- stambpl1 (STAM binding protein-like 1)
- pm20d1.2 (peptidase M20 domain containing 1, tandem duplicate 2)
- zgc:153913 (zgc:153913)
- nrd1a (nardilysin a (N-arginine dibasic convertase))
- metap1d (methionyl aminopeptidase type 1D (mitochondrial))
- xpnpep2 (X-prolyl aminopeptidase (aminopeptidase P) 2, membrane-bound)
- xpnpep1 (X-prolyl aminopeptidase (aminopeptidase P) 1, soluble)
- cpb2 (carboxypeptidase B2 (plasma))
- trabd2a (TraB domain containing 2A)
- rce1b (Ras converting CAAX endopeptidase 1b)
- lmln (leishmanolysin like peptidase)
- cops5 (COP9 signalosome subunit 5)
- cpz (carboxypeptidase Z)
- cpxm1a (carboxypeptidase X, M14 family member 1a)
- cpxm1b (carboxypeptidase X, M14 family member 1b)
- cpda (carboxypeptidase D, a)
- yme1l1a (YME1-like 1a)
- dnpep (aspartyl aminopeptidase)
- cpo (carboxypeptidase O)
- rce1a (Ras converting CAAX endopeptidase 1a)
- agbl5 (AGBL carboxypeptidase 5)
- brcc3 (BRCA1/BRCA2-containing complex, subunit 3)
- cndp2 (carnosine dipeptidase 2)
- lap3 (leucine aminopeptidase 3)
- metap2a (methionyl aminopeptidase 2a)
- agbl4 (AGBL carboxypeptidase 4)
- metap1 (methionyl aminopeptidase 1)
- mysm1 (Myb-like, SWIRM and MPN domains 1)
- cpa6 (carboxypeptidase A6)
- dpep1 (dipeptidase 1)

Identifier: GO:0008237
Parent terms: is a peptidase activity
Child terms with annotated genes: metalloendopeptidase activity (91); metalloexopeptidase activity (39); metal-dependent deubiquitinase activity (10)
